# TEFLUDAZINE

Organism: Homo sapiens
Source: Probes & Drugs

Targets (10):
- DRD2 (dopamine receptor D2): biochemical pActivity 9.34
- SLC6A3 (solute carrier family 6 member 3): biochemical pActivity 6.28
- DRD4 (dopamine receptor D4): biochemical pActivity 8.06
- DRD1 (dopamine receptor D1): biochemical pActivity 8.06
- ADRB2 (adrenoceptor beta 2): biochemical pActivity 6.18
- SLC6A4 (solute carrier family 6 member 4): biochemical pActivity 5.16
- DRD5 (dopamine receptor D5): biochemical pActivity 8.06
- DRD3 (dopamine receptor D3): biochemical pActivity 9.0
- ADRB1 (adrenoceptor beta 1): biochemical pActivity 6.18
- ADRB3 (adrenoceptor beta 3): biochemical pActivity 6.18
